Organism: Candidozyma auris
Source: Gene Ontology annotations
Aspect: molecular function
Evidence codes: IEA electronic annotation

Genes annotated directly (1):
- CJI97_001401: enables, IEA

GO term: hydroxyethylthiazole kinase activity
Catalysis of the reaction: 5-(2-hydroxyethyl)-4-methylthiazole + ATP = 4-methyl-5-(2-phosphoethyl)-thiazole + ADP + 2 H+.
Identifier: GO:0004417
Parent terms: is a kinase activity; is a phosphotransferase activity, alcohol group as acceptor
